Organism: Drosophila melanogaster
Source: FlyEnrichr library GO Biological Process GeneRIF Predicted zscore
Set type: genes predicted for the term from their co-expression with genes already linked to it

Genes (43):
- krimp (krimper)
- Mcm2 (Minichromosome maintenance 2)
- vig2 (vig2)
- Naa15-16 (N(alpha)-acetyltransferase 15/16)
- Nup214 (Nucleoporin 214kD)
- Pcl (Polycomblike)
- Sas-4 (Spindle assembly abnormal 4)
- feo (fascetto)
- srl (spargel)
- Marcal1 (Marcal1)
- l(3)mbt (lethal (3) malignant brain tumor)
- dx (deltex)
- Dcr-1 (Dicer-1)
- Blm (Bloom syndrome helicase)
- Hira (hira)
- elg1 (enhanced level of genomic instability 1)
- spd-2 (spindle defective 2)
- yem (yemanuclein)
- Prat (Phosphoribosylamidotransferase)
- woc (without children)
- POSH (Plenty of SH3s)
- Su(z)12 (Su(z)12)
- mei-41 (meiotic 41)
- rig (rigor mortis)
- del (deadlock)
- Cenp-C (Centromeric protein-C)
- Nup154 (Nucleoporin 154kD)
- Wdr24 (WD repeat domain 24)
- mus101 (mutagen-sensitive 101)
- Rbf (Retinoblastoma-family protein)
- Bap170 (Brahma associated protein 170kD)
- PolH (DNA polymerase eta)
- Nup358 (Nucleoporin 358kD)
- bin3 (bicoid-interacting protein 3)
- PolD1 (DNA polymerase delta subunit 1)
- asp (abnormal spindle)
- Ranbp21 (Ranbp21)
- Sym (Symplekin)
- dom (domino)
- msk (moleskin)
- sktl (skittles)
- WRNexo (WRN exonuclease)
- Phf7 (PHD finger protein 7)

Gene list: nucleosome organization (GO:0034728)
